Gene set: HP_CLEFT_HARD_PALATE
Species: Homo sapiens
Database: MSigDB 2026.2.Hs, Human Phenotype Ontology
Description: Cleft hard palate
Exact source: HP:0410005

Members (73):
AMER1, AMMECR1, B3GALNT2, B4GAT1, BCOR, BICRA, BRAF, CARS1, CDC45, CDC6, CDH11, CDT1, COL2A1, COL4A1, CRPPA, CTNNB1, CUL3, DAG1, DGCR2, DGCR6, DGCR8, DHCR24, ESS2, FKRP, FKTN,
FOXP2, GDF11, GMNN, GNPAT, HAAO, HS2ST1, HYAL1, HYLS1, KAT5, KAT6B, KIF7, KRAS, LARGE1, LMNA, MAP2K1, MAP2K2, ORC1, ORC4, ORC6, PIEZO2, POMGNT1, POMGNT2, POMK, POMT1, POMT2,
PPP2R5D, PRKAR1B, PRR12, PTDSS1, RAD21, RNU4ATAC, RPS23, RXYLT1, SET, SIAH1, SIX3, SMAD4, SMCHD1, SON, SOX6, SOX9, STAG2, TBX1, TCTN3, TP63, WBP11, ZEB2, ZMPSTE24
